# GOBP_NEGATIVE_REGULATION_OF_INTERLEUKIN_13_PRODUCTION

Organism: Homo sapiens
Source: MSigDB 2026.2.Hs, GO biological process

negative regulation of interleukin-13 production

Members (6):
IFNL1, ARG2, LILRA5, TNFRSF21, LEF1, IFNA2

Exact source: GO:0032696
